# HESX1 (HESX homeobox 1)

Organism: Homo sapiens
Source: ChEA3, Enrichr query co-occurrence library
Content: the 300 genes that most often appear with the factor in gene lists submitted for enrichment analysis

Co-occurring genes (299):
CXCL10 RSAD2 AURKB USP18 IFITM1 FOS BHLHE40 IFIT3 TINAGL1 ISG15 IFIT2 IFIT1 TNFSF10 ISG20 NCOA3 IFI44 EGR1 IDO1 KLF4 LRIG1 OASL IFITM3 CCL2 CMPK2 SOX2
UBE2L6 IRF1 IFI44L RIGI HOOK2 GCH1 ATF3 SERPING1 HERC5 EGR2 XAF1 OAS1 PTP4A3 IRF7 DDX60 HOOK1 MX1 FZD9 IFI35 LGALS3BP STAT1 PTGS2 NPPC CHEK2 PMAIP1
CD38 GBP4 BST2 OAS2 AIM2 NFE2L3 EPSTI1 MX2 DUSP5 CXXC1 DDR2 IFIH1 IL6 SAMD9L TNFAIP6 PLPPR3 LCK NUPR1 MMP25 IFI27 VSIG2 POU5F1 PLSCR1 ADM RTP4
PARP14 GATA3 CCR7 ZIC2 MT2A ZIC3 PSMB9 CCN2 JUN OAS3 LY6E CXCR4 OTX2 EDN1 CPA4 PRDM1 MYC CYP26A1 ICAM1 XK CELSR1 SP110 GBP2 CCL5 CDKN1A
NEXN KIT TNFAIP3 SOCS3 MELTF GBP1 FOXD3 NANOG SLC7A3 GDF15 MOCOS IFI6 NMI MYB HERC6 PRDM14 LGALS13 FOSL1 DUSP12 ID2 LAP3 S100G DHX58 SEC14L2 GBP3
PMEL LAMP3 RGS18 STAT4 FOSB PARP9 THBS1 CACNA1A CADPS2 PIPOX STAT2 IRF9 LPL GMPR IL1RN DUSP6 LIN28A CRABP1 IER3 MAFB KLKB1 FANCA FZD5 TBX3 DLEC1
IL15 LGALS12 NIBAN1 NFE2 PAX6 SLC27A2 FLT1 ID3 GLI1 SHISA2 SERPINE1 TFEC ALPL HSH2D APOE GBP5 RRAGD IFITM2 IL7R FBXO6 INHBA GPC4 SOCS1 CYP1B1 SALL4
EFNA2 TERF1 ID1 FGF13 ANKRD1 HECA ELF3 GADD45B PTPRZ1 IRF8 MYCN DSP GFI1 HEY2 CA4 CCNA1 FXYD6 PIM2 BATF2 FRAT2 SOCS2 CD83 PSMB8 DPP4 LPAR3
EOMES CD74 LEFTY1 FGFR1 COL1A1 RABGAP1L HEY1 PARP12 CXCL12 HHEX IGFBP4 SIGLEC1 TENT5A KLF6 FST EPCAM CD274 TRIM22 EMP1 ARID5B NAMPT PDGFRA SLC2A3 PHC1 TNFSF13B
DDIT4 TUBB2B DPPA2 FBXO15 IGFBP2 LPAR1 LAG3 AXL CNN1 APOL6 NFKBIZ ZSCAN10 QPCT DNMT3B CTSC CALHM6 BCL11A IRF4 EIF2AK2 NR6A1 SLC7A11 NPTX2 AASS CD69 AP1S2
BCL6 GLDC CD44 CD40 PPARG TNF MYOF RUNX1 DKK1 MSC CYP2S1 HAPLN3 ZFP42 ETV4 FOXA1 F2RL1 MME CYP21A2 RGS16 ZC3HAV1 TCF7L1 HMOX1 CSRNP1 PLAGL1 DPPA4
SAMD9 RGS1 TAGLN C1QTNF1 NFIL3 GBX2 CASP1 CRIPTO CCR1 DTX3L ANXA1 SFMBT2 MRTFA PTX3 HSPA2 FOXC1 CNMD PDPK1 NR5A2 NR4A2 UPP1 MEF2C GJB2 LONP1
